Organism: Mus musculus
Source: miEAA, miRWalk GO mature

microRNAs (6):
- mmu-mir-100
- mmu-miR-149-5p
- mmu-miR-15a-5p
- mmu-miR-34b-5p
- mmu-miR-425-5p
- mmu-miR-9-5p

microRNA set: GO0031491 nucleosome binding
